Organism: Homo sapiens
Source: Gene Ontology annotations
Aspect: cellular component
Further genes annotated only to more specific terms: 411
Evidence codes: IBA biological aspect of ancestor; IC inferred by curator; IDA direct assay; IEA electronic annotation; IMP mutant phenotype; ISS sequence or structural similarity; NAS non-traceable author statement; TAS traceable author statement

Genes annotated directly (119):
- CORO1C (coronin 1C): located in, IDA PMID:22364218; TAS PMID:9778037
- ARPC2: located in, NAS PMID:26655834; TAS PMID:9230079; IEA
- ADCY8 (adenylate cyclase 8): colocalizes with, ISS
- ABLIM1: is active in, IBA | located in, TAS PMID:9245787; IEA
- FYB1 (FYN binding protein 1): located in, TAS PMID:10747096
- IFIT5 (interferon induced protein with tetratricopeptide repeats 5): located in, IDA PMID:23317505
- STOML2 (stomatin like 2): located in, IDA PMID:18641330
- HNRNPC (heterogeneous nuclear ribonucleoprotein C): located in, IDA PMID:11687588
- SORBS2 (sorbin and SH3 domain containing 2): located in, TAS PMID:9211900
- IQGAP1 (IQ motif containing GTPase activating protein 1): colocalizes with, ISS (part of neuron) | located in, IEA
- AUTS2 (activator of transcription and developmental regulator AUTS2): colocalizes with, ISS
- ARPC5L: located in, NAS PMID:26655834; IEA
- VILL (villin like): is active in, IBA | located in, TAS PMID:9179494; IEA
- ACTN4 (actinin alpha 4): colocalizes with, IDA PMID:25918384 | located in, IDA PMID:15048094; IEA
- CLIC5 (CLIC family member 5): located in, IDA PMID:10793131
- WASF1 (WASP family member 1): located in, TAS PMID:9843499
- ANLN: located in, IDA PMID:10931866
- AVIL (advillin): is active in, IBA | located in, TAS PMID:9664034; IEA
- CAPZB: located in, NAS PMID:37228182; TAS PMID:7665558
- PEAK1 (pseudopodium enriched atypical kinase 1): is active in, IBA | located in, IDA PMID:20534451; IDA PMID:23105102; IEA
- TRIOBP (TRIO and F-actin binding protein): is active in, IBA | located in, IDA PMID:11148140; NAS PMID:11148140; IEA
- ABL1 (ABL proto-oncogene 1, non-receptor tyrosine kinase): located in, TAS PMID:20841568; IEA
- SNCA (synuclein alpha): located in, IDA PMID:17408955
- SPTB (spectrin beta, erythrocytic): located in, TAS PMID:10950304
- LIMA1: is active in, IBA | located in, IDA; IEA
- CAPZA1: located in, NAS PMID:37228182; TAS PMID:7665558
- ARPC1A: located in, NAS PMID:26655834; TAS PMID:8978670; IEA
- MYO9B (myosin IXB): located in, TAS PMID:8907710
- KLHL17 (kelch like family member 17): located in, ISS
- WASF2 (WASP family member 2): located in, TAS PMID:10970852
- MYLK3 (myosin light chain kinase 3): colocalizes with, IBA
- FLNA (filamin A): located in, IC PMID:2391361; IDA PMID:25358863; IEA
- CD2AP (CD2 associated protein): located in, TAS PMID:10339567
- MYOT (myotilin): located in, TAS PMID:10369880
- FGR (FGR proto-oncogene, Src family tyrosine kinase): colocalizes with, ISS; IEA
- C10orf90 (chromosome 10 open reading frame 90): located in, IDA PMID:20844083
- CORO2B (coronin 2B): located in, NAS PMID:10224093
- LSP1 (lymphocyte specific protein 1): located in, TAS PMID:8274738
- DBN1 (drebrin 1): located in, IDA; TAS PMID:8216329; ISS; IEA
- ARPC1B: located in, NAS PMID:26655834; TAS PMID:9230079; IEA
- ABLIM2: is active in, IBA | located in, IDA PMID:17194709; IEA
- FSCN2 (fascin actin-bundling protein 2, retinal): is active in, IBA | located in, TAS PMID:10783262; ISS; IEA
- CARMIL2 (capping protein regulator and myosin 1 linker 2): located in, IDA PMID:26578515; IEA
- MACF1: located in, IDA; IEA | is active in, IBA
- ARPC4: located in, NAS PMID:26655834; IEA
- EZR (ezrin): located in, IDA PMID:10793131
- AKAP13 (A-kinase anchoring protein 13): colocalizes with, IBA
- HAX1 (HCLS1 associated protein X-1): is active in, IBA | located in, ISS; IEA
- AMPH (amphiphysin): located in, TAS PMID:9182667
- MYL2 (myosin light chain 2): colocalizes with, IDA PMID:17043135
- PDXP (pyridoxal phosphatase): colocalizes with, IDA PMID:15580268
- ARPC5: located in, NAS PMID:26655834; TAS PMID:9230079; IEA
- TLN2 (talin 2): located in, NAS PMID:10320934
- SHROOM4 (shroom family member 4): colocalizes with, ISS | located in, IEA
- ACTA1: is active in, IBA | located in, IMP PMID:15198992
- WAS: located in, TAS PMID:8625410
- WASL: located in, TAS PMID:9422512
- SYNPO (synaptopodin): is active in, IBA | located in, IDA; ISS; IEA
- KALRN (kalirin RhoGEF kinase): located in, TAS PMID:10023074
- DAPK1 (death associated protein kinase 1): located in, IDA PMID:10629061
- VASP (vasodilator stimulated phosphoprotein): located in, TAS PMID:7828592; IEA
- NHERF1 (NHERF family PDZ scaffold protein 1): located in, TAS PMID:9430655
- ACTR3: located in, NAS PMID:26655834; TAS PMID:9230079
- ACTB: is active in, IBA | located in, IDA PMID:11687588
- USH1G (USH1 protein network component sans): located in, IEA; ISS PMID:12588794
- CDH1 (cadherin 1): located in, IDA PMID:16338932
- FMN2 (formin 2): colocalizes with, IDA PMID:20082305 | located in, IDA; IEA
- GSN (gelsolin): is active in, IBA | located in, IDA; TAS PMID:1321812
- FAM107A (family with sequence similarity 107 member A): located in, IDA PMID:28604741; ISS; IEA
- ADAM17 (ADAM metallopeptidase domain 17): located in, IDA PMID:17010968
- SPTA1 (spectrin alpha, erythrocytic 1): located in, TAS PMID:10950304
- FSCN1 (fascin actin-bundling protein 1): is active in, IBA | located in, IDA PMID:3525578; TAS PMID:8647875
- DHX9 (DExH-box helicase 9): located in, IDA PMID:11687588
- BAIAP2 (BAR/IMD domain containing adaptor protein 2): colocalizes with, IDA PMID:19366662
- ARPC3: located in, NAS PMID:26655834; TAS PMID:9230079
- NEB (nebulin): located in, TAS PMID:7739042
- NOSIP (nitric oxide synthase interacting protein): is active in, IEA
- RIGI (RNA sensor RIG-I): located in, IDA PMID:19122199
- FER (FER tyrosine kinase): colocalizes with, IDA PMID:19738202
- DNAJC24 (DnaJ heat shock protein family (Hsp40) member C24): is active in, IEA
- ACTR2: located in, NAS PMID:26655834; TAS PMID:9230079
- ARHGAP6 (Rho GTPase activating protein 6): is active in, IBA | located in, IEA; ISS PMID:10699171
- KLHL20 (kelch like family member 20): located in, TAS PMID:10888605
- CLIC4 (CLIC family member 4): located in, TAS PMID:12163372
- SVIL (supervillin): is active in, IBA | located in, IDA; NAS PMID:9867483; IEA
- DGKH (diacylglycerol kinase eta): located in, ISS
- MYH9 (myosin heavy chain 9): located in, IDA; IDA PMID:15869600
- KLHL2 (kelch like family member 2): located in, IDA PMID:10397770
- DMD (dystrophin): colocalizes with, TAS PMID:22105192
- CAPZA2: located in, NAS PMID:37228182; TAS PMID:9331217
- MPRIP (myosin phosphatase Rho interacting protein): is active in, IBA | located in, IDA; IEA
- ACTR3B: located in, NAS PMID:26655834
- TTC17 (tetratricopeptide repeat domain 17): is active in, IBA | located in, IDA PMID:24475127
- MTSS1 (MTSS I-BAR domain containing 1): is active in, IBA | located in, IDA PMID:12570871
- CASK (calcium/calmodulin dependent serine protein kinase): located in, TAS PMID:9660868
- BIN1 (bridging integrator 1): located in, TAS PMID:9182667
- WIPF1 (WAS/WASL interacting protein family member 1): located in, TAS PMID:9405671; IEA
- GBP1 (guanylate binding protein 1): located in, IDA PMID:21151871
- ACTL7B: located in, TAS PMID:10373328
- SMTN (smoothelin): located in, IDA; TAS PMID:8707825
- KLHL27 (kelch like family member 27): located in, TAS PMID:10072760
- IQGAP2 (IQ motif containing GTPase activating protein 2): located in, TAS PMID:8756646; IEA
- DST (dystonin): located in, IDA PMID:10428034; IEA
- GAS2L3 (growth arrest specific 2 like 3): located in, IDA PMID:21561867
- DMTN: is active in, IBA | located in, TAS PMID:8341682; IEA
- CATIP (ciliogenesis associated TTC17 interacting protein): located in, IDA PMID:24475127
- MARCKS (myristoylated alanine rich protein kinase C substrate): located in, TAS PMID:1560845
- FLNB (filamin B): located in, TAS PMID:9651345
- MSRB1 (methionine sulfoxide reductase B1): colocalizes with, ISS; IEA
- FSCN3 (fascin actin-bundling protein 3): is active in, IBA | located in, ISS
- TAOK2 (TAO kinase 2): colocalizes with, IEA; ISS (part of cerebral cortex neuron; existence overlaps dendrite extension; part of dendritic growth cone; part of cerebral cortex neuron; existence overlaps axon extension involved in axon guidance) PMID:22683681
- HAP1 (huntingtin associated protein 1): located in, TAS PMID:9361024
- ABL2 (ABL proto-oncogene 2, non-receptor tyrosine kinase): located in, TAS PMID:20841568; IEA
- ALDOA (aldolase, fructose-bisphosphate A): located in, IDA PMID:9244396
- AHNAK (AHNAK nucleoprotein): located in, IDA (part of myoblast) PMID:21940993
- BAIAP2L1 (BAR/IMD domain containing adaptor protein 2 like 1): colocalizes with, IDA PMID:19366662
- DSTN: is active in, IBA | located in, TAS PMID:8399167; IEA
- DENND2A (DENN domain containing 2A): is active in, IBA | located in, IDA PMID:20937701
- SRCIN1 (SRC kinase signaling inhibitor 1): is active in, IBA | located in, IDA PMID:14657239

Genes annotated directly: is active in, IBA (47):
- SYNPO2L (synaptopodin 2 like)
- FILIP1L (filamin A interacting protein 1 like)
- ACTL9
- TAGLN3 (transgelin 3)
- CNN2 (calponin 2)
- MYO7B (myosin VIIB)
- ACTRT2
- ACTL10
- TAGLN2 (transgelin 2)
- FLII
- ACTC1
- CNN1 (calponin 1)
- POTEJ (POTE ankyrin domain family member J)
- MYO19 (myosin XIX)
- MYO1B (myosin IB)
- POTEF (POTE ankyrin domain family member F)
- ESPNL (espin like)
- MYO1G (myosin IG)
- MYO5B (myosin VB)
- PARVG (parvin gamma)
- ACTRT3
- MYO15A (myosin XVA)
- ESPN (espin)
- POTEI (POTE ankyrin domain family member I)
- MYO1D (myosin ID)
- MYO1H (myosin IH)
- POTEKP (POTE ankyrin domain family member K, pseudogene)
- MYO5C (myosin VC)
- MYO1F (myosin IF)
- LIMD2 (LIM domain containing 2)
- MYOZ3 (myozenin 3)
- ACTRT1
- MYO1C (myosin IC)
- MYO1A (myosin IA)
- ACTBL2
- MYO1E (myosin IE)
- MICAL1 (microtubule associated monooxygenase, calponin and LIM domain containing 1)
- ABLIM3
- CAPG
- MTSS2 (MTSS I-BAR domain containing 2)
- ACTL8
- POTEE (POTE ankyrin domain family member E)
- SCIN (scinderin)
- ARHGAP36 (Rho GTPase activating protein 36)
- ACTG2
- MYO7A (myosin VIIA)
- PEAK3 (PEAK family member 3)

Genes annotated directly: located in, IDA; IEA (4):
LIMCH1, LMO7, PDLIM1, SPECC1L

Genes annotated directly: located in, IDA (35):
- CDC42EP1 (CDC42 effector protein 1)
- LCP1 (lymphocyte cytosolic protein 1)
- PDLIM5 (PDZ and LIM domain 5)
- PDLIM2 (PDZ and LIM domain 2)
- AIF1L (allograft inflammatory factor 1 like)
- PDLIM7 (PDZ and LIM domain 7)
- PALMD (palmdelphin)
- PDLIM4 (PDZ and LIM domain 4)
- SPRY2 (sprouty RTK signaling antagonist 2)
- PALLD (palladin, cytoskeletal associated protein)
- SEPTIN2 (septin 2)
- SEPTIN9 (septin 9)
- SEPTIN7 (septin 7)
- SCNN1D (sodium channel epithelial 1 subunit delta)
- FHL2 (four and a half LIM domains 2)
- PRKRIP1 (PRKR interacting protein 1)
- ZYX (zyxin)
- NCOA5 (nuclear receptor coactivator 5)
- RFLNB (refilin B)
- CDC42EP4 (CDC42 effector protein 4)
- MYLK (myosin light chain kinase)
- SEPTIN10 (septin 10)
- NEXN (nexilin F-actin binding protein)
- PPP1R12A (protein phosphatase 1 regulatory subunit 12A)
- LAD1 (ladinin 1)
- ZNF185 (zinc finger protein 185 with LIM domain)
- AFAP1
- SIPA1L1 (signal induced proliferation associated 1 like 1)
- MYO3A (myosin IIIA)
- CDC42EP3 (CDC42 effector protein 3)
- TMEM63B (transmembrane protein 63B)
- SWAP70 (switching B cell complex subunit SWAP70)
- SIGLEC10 (sialic acid binding Ig like lectin 10)
- ARSJ (arylsulfatase family member J)
- RND1 (Rho family GTPase 1)

Genes annotated directly: is active in, IBA | located in, IEA (11):
- CFL1 (cofilin 1)
- ACTG1
- VIL1 (villin 1)
- MYO6 (myosin VI)
- MYO5A (myosin VA)
- CFL2 (cofilin 2)
- MYOZ2 (myozenin 2)
- MYOZ1 (myozenin 1)
- OPHN1 (oligophrenin 1)
- ACTA2
- BIN3 (bridging integrator 3)

Genes annotated directly: located in, IEA (27):
- GABARAP (GABA type A receptor-associated protein)
- CRK (CRK proto-oncogene, adaptor protein)
- RINL (Ras and Rab interactor like)
- FKBP15 (FKBP prolyl isomerase family member 15)
- CTNNA1 (catenin alpha 1)
- TTN (titin)
- RAB5A (RAB5A, member RAS oncogene family)
- ACTN2 (actinin alpha 2)
- ACTN1 (actinin alpha 1)
- PDLIM3 (PDZ and LIM domain 3)
- CGNL1 (cingulin like 1)
- HSPB7 (heat shock protein family B (small) member 7)
- PPP1R9B (protein phosphatase 1 regulatory subunit 9B)
- PKNOX2 (PBX/knotted 1 homeobox 2)
- CTNNA2 (catenin alpha 2)
- CRMP1 (collapsin response mediator protein 1)
- MYRIP (myosin VIIA and Rab interacting protein)
- STK17B (serine/threonine kinase 17b)
- ACTN3 (actinin alpha 3)
- KPTN
- MYO18A (myosin XVIIIA)
- PPP1R9A (protein phosphatase 1 regulatory subunit 9A)
- CORO1A (coronin 1A)
- VCL (vinculin)
- WDR1 (WD repeat domain 1)
- ARHGAP35 (Rho GTPase activating protein 35)
- MAEA (macrophage erythroblast attacher, E3 ubiquitin ligase)

Genes annotated directly: located in, ISS; IEA (5):
ABRA STK38L TM4SF19 TPM2 TWF1

Genes annotated directly: is active in, IBA | located in, IDA (9):
- PARVA (parvin alpha)
- ARHGAP21 (Rho GTPase activating protein 21)
- CNN3 (calponin 3)
- CTTNBP2NL (CTTNBP2 N-terminal like)
- FILIP1 (filamin A interacting protein 1)
- SYNPO2 (synaptopodin 2)
- CALD1 (caldesmon 1)
- PARVB (parvin beta)
- LUZP1 (leucine zipper protein 1)

Shown not to apply (1):
- DST : located in, IDA PMID:10428034

Complexes and other annotated entities (9):
- F-actin capping protein complex, CAPZA1 variant: located in, NAS PMID:37228182
- Actin-related protein 2/3 complex, ARPC1B-ACTR3B-ARPC5L variant: located in, NAS PMID:26655834
- Actin-related protein 2/3 complex, ARPC1B-ACTR3-ARPC5L variant: located in, NAS PMID:26655834
- F-actin capping protein complex, CAPZA2 variant: located in, NAS PMID:37228182
- Actin-related protein 2/3 complex, ARPC1B-ACTR3B-ARPC5 variant: located in, NAS PMID:26655834
- Actin-related protein 2/3 complex, ARPC1A-ACTR3-ARPC5L variant: located in, NAS PMID:26655834
- Actin-related protein 2/3 complex, ARPC1A-ACTR3B-ARPC5 variant: located in, NAS PMID:26655834
- Actin-related protein 2/3 complex, ARPC1B-ACTR3-ARPC5 variant: located in, NAS PMID:26655834
- Actin-related protein 2/3 complex, ARPC1A-ACTR3-ARPC5 variant: located in, NAS PMID:26655834

GO term: actin cytoskeleton
The part of the cytoskeleton (the internal framework of a cell) composed of actin and associated proteins. Includes actin cytoskeleton-associated complexes.
Identifier: GO:0015629
Parent terms: is a cytoskeleton
Child terms with annotated genes: striated muscle thin filament (22); dynactin complex (8); actin filament (123); Arp2/3 protein complex (9); F-actin capping protein complex (8); myosin complex (58); cortical actin cytoskeleton (79); actin filament bundle (94); actomyosin (92); actin-based cell projection (268); postsynaptic actin cytoskeleton (12); presynaptic actin cytoskeleton (1)
